Gene set: PMC10291819-13287 2023 3380 MOESM11 ESM.pdf-35-HMGN3 HMGN3
Species: Homo sapiens
Database: Enrichr library Rummagene transcription factors
Study: PMC10291819
Set type: gene sets mined from supplementary tables of open-access papers
Resource: https://rummagene.com/

Genes (38):
- SEMA3C (semaphorin 3C)
- CHAC2 (ChaC glutathione specific gamma-glutamylcyclotransferase 2)
- BMPER (BMP binding endothelial regulator)
- DUSP1 (dual specificity phosphatase 1)
- BOLA2 (bolA family member 2)
- MAP4K2 (mitogen-activated protein kinase kinase kinase kinase 2)
- NACAD (NAC alpha domain containing)
- DISC1 (DISC1 scaffold protein)
- BAG2 (BAG cochaperone 2)
- CTPS1 (CTP synthase 1)
- AGFG2 (ArfGAP with FG repeats 2)
- PICK1 (protein interacting with PRKCA 1)
- ITGA4 (integrin subunit alpha 4)
- CCDC169 (coiled-coil domain containing 169)
- GGH (gamma-glutamyl hydrolase)
- ULBP2 (UL16 binding protein 2)
- TMEM102 (transmembrane protein 102)
- ALDH3B1 (aldehyde dehydrogenase 3 family member B1)
- PPME1 (protein phosphatase methylesterase 1)
- FSCN1 (fascin actin-bundling protein 1)
- DPF1 (double PHD fingers 1)
- GDAP1 (ganglioside induced differentiation associated protein 1)
- ULBP3 (UL16 binding protein 3)
- BOLA2B (bolA family member 2B)
- PHLDA2 (pleckstrin homology like domain family A member 2)
- ULBP1 (UL16 binding protein 1)
- METTL27 (methyltransferase like 27)
- PAPSS2 (3'-phosphoadenosine 5'-phosphosulfate synthase 2)
- AP1G2 (adaptor related protein complex 1 subunit gamma 2)
- LRRC7 (leucine rich repeat containing 7)
- TNIK (TRAF2 and NCK interacting kinase)
- FZD5 (frizzled class receptor 5)
- MET (MET proto-oncogene, receptor tyrosine kinase)
- H2BC13 (H2B clustered histone 13)
- NEFH (neurofilament heavy chain)
- SKP2 (S-phase kinase associated protein 2)
- MCC (MCC regulator of Wnt signaling pathway)
- CYRIB (CYFIP related Rac1 interactor B)
